# prostaglandin-endoperoxide synthase activity

Organism: Xenopus laevis
Source: Gene Ontology annotations
Aspect: molecular function
Evidence codes: IEA electronic annotation

Catalysis of the reaction: (5Z,8Z,11Z,14Z)-eicosatetraenoate + AH2 + 2 O2 = A + H2O + prostaglandin H2.

Genes annotated directly (3):
- ptgs1.S (prostaglandin-endoperoxide synthase 1 S homeolog): enables, IEA
- ptgs2.L (prostaglandin-endoperoxide synthase 2 L homeolog): enables, IEA
- ptgs2.S (prostaglandin-endoperoxide synthase 2S homeolog): enables, IEA

Identifier: GO:0004666
Parent terms: is a oxidoreductase activity, acting on paired donors, with incorporation or reduction of molecular oxygen
